Organism: Homo sapiens
Source: DisGeNET, all sources
Class: Finding

Score 0.1 to 0.3 (11):
ATR MYCN ORC1 PLAGL1 VARS1 MYCNOS GMNN KLHL7 HYMAI ASXL1 RNU4ATAC

Disease: Small anterior fontanelle
UMLS: C1859455
